GO term: calcium-independent cell-matrix adhesion
Species: Gallus gallus
Database: Gene Ontology annotations
Description: The binding of a cell to the extracellular matrix via adhesion molecules that do not require the presence of calcium for the interaction.
Identifier: GO:0007161
Parent terms: is a cell-matrix adhesion
Aspect: biological process
Evidence codes: IBA biological aspect of ancestor

Genes annotated directly (1):
- VWA2 (von Willebrand factor A domain containing 2): involved in, IBA
